midgut epithelium
Homo sapiens, Harmonizome dataset TISSUES Text-mining Tissue Protein Expression Evidence Scores

For example the midgut epithelium of Wirenia argentea Odhner Mollusca, Solenogastres) is composed of two cell types: dorsal ciliary cells and digestive cells. (BRENDA Tissue and Enzyme Source Ontology, BTO_0005053)

Set type: tissue
Association: protein-tissue associations from automated text-mining of biomedical literature
Measurement: association by text-mining

Genes (100):
- GPR148 (G protein-coupled receptor 148)
- ANPEP (alanyl aminopeptidase, membrane)
- SLC4A11 (solute carrier family 4 member 11)
- STRBP (spermatid perinuclear RNA binding protein)
- GFPT1 (glutamine--fructose-6-phosphate transaminase 1)
- MUC3A (mucin 3A, cell surface associated)
- PIF1 (PIF1 5'-to-3' DNA helicase)
- GNPNAT1 (glucosamine-phosphate N-acetyltransferase 1)
- WFDC12 (WAP four-disulfide core domain 12)
- MINDY3 (MINDY lysine 48 deubiquitinase 3)
- PDCD11 (programmed cell death 11)
- ADSL (adenylosuccinate lyase)
- NOX5 (NADPH oxidase 5)
- TUBA4A (tubulin alpha 4a)
- LAP3 (leucine aminopeptidase 3)
- APOE (apolipoprotein E)
- LGMN (legumain)
- MYO1B (myosin IB)
- ALDH4A1 (aldehyde dehydrogenase 4 family member A1)
- ARF4 (ARF GTPase 4)
- ALPG (alkaline phosphatase, germ cell)
- ALPL (alkaline phosphatase, biomineralization associated)
- ALPP (alkaline phosphatase, placental)
- MUC2 (mucin 2, oligomeric mucus/gel-forming)
- CTRB2 (chymotrypsinogen B2)
- KLK11 (kallikrein related peptidase 11)
- PRSS58 (serine protease 58)
- CTRB1 (chymotrypsinogen B1)
- ACADM (acyl-CoA dehydrogenase medium chain)
- SART1 (spliceosome associated factor 1, recruiter of U4/U6.U5 tri-snRNP)
- WWC1 (WW and C2 domain containing 1)
- PRSS1 (serine protease 1)
- PPP1R14A (protein phosphatase 1 regulatory inhibitor subunit 14A)
- GANAB (glucosidase II alpha subunit)
- KDELR1 (KDEL endoplasmic reticulum protein retention receptor 1)
- TMEM11 (transmembrane protein 11)
- TBX4 (T-box transcription factor 4)
- MVD (mevalonate diphosphate decarboxylase)
- PPY (pancreatic polypeptide)
- ST13 (ST13 Hsp70 interacting protein)
- EXO1 (exonuclease 1)
- AHRR (aryl hydrocarbon receptor repressor)
- AMPD2 (adenosine monophosphate deaminase 2)
- GANC (glucosidase alpha, neutral C)
- FZD2 (frizzled class receptor 2)
- KLHL2 (kelch like family member 2)
- TRIM25 (tripartite motif containing 25)
- TSN (translin)
- YAP1 (Yes1 associated transcriptional regulator)
- TIMELESS (timeless circadian regulator)
- IGBP1 (immunoglobulin binding protein 1)
- WNT2B (Wnt family member 2B)
- PGLYRP1 (peptidoglycan recognition protein 1)
- PCDH11Y (protocadherin 11 Y-linked)
- HVCN1 (hydrogen voltage gated channel 1)
- NPEPPS (aminopeptidase puromycin sensitive)
- PCDH11X (protocadherin 11 X-linked)
- ADD1 (adducin 1)
- MGAM (maltase-glucoamylase)
- CTRL (chymotrypsin like)
- ACP3 (acid phosphatase 3)
- DROSHA (drosha ribonuclease III)
- TBR1 (T-box brain transcription factor 1)
- TOX (thymocyte selection associated high mobility group box)
- CASP3 (caspase 3)
- MANBA (mannosidase beta)
- HSPA4 (heat shock protein family A (Hsp70) member 4)
- PPARGC1B (PPARG coactivator 1 beta)
- ARF1 (ARF GTPase 1)
- PCSK6 (proprotein convertase subtilisin/kexin type 6)
- ANK1 (ankyrin 1)
- TREH (trehalase)
- SCP2 (sterol carrier protein 2)
- TPT1 (tumor protein, translationally-controlled 1)
- C1R (complement C1r)
- PRSS3 (serine protease 3)
- CST4 (cystatin S)
- BBS2 (Bardet-Biedl syndrome 2)
- SOS1 (SOS Ras/Rac guanine nucleotide exchange factor 1)
- APEH (acylaminoacyl-peptide hydrolase)
- C1S (complement C1s)
- CRY1 (cryptochrome circadian regulator 1)
- PITX2 (paired like homeodomain 2)
- PKN1 (protein kinase N1)
- DNTT (DNA nucleotidylexotransferase)
- DNAH8 (dynein axonemal heavy chain 8)
- GRN (granulin precursor)
- LYZ (lysozyme)
- APC (APC regulator of Wnt signaling pathway)
- H3-7 (H3.7 histone (putative))
- H3-3A (H3.3 histone A)
- H3-3B (H3.3 histone B)
- CLOCK (clock circadian regulator)
- HLA-DMA (major histocompatibility complex, class II, DM alpha)
- SPTB (spectrin beta, erythrocytic)
- PSENEN (presenilin enhancer, gamma-secretase subunit)
- GAA (alpha glucosidase)
- BMP4 (bone morphogenetic protein 4)
- FRY (FRY microtubule binding protein)
- SMO (smoothened, frizzled class receptor)
